# hyp4

Organism: Caenorhabditis elegans
Source: WormBase anatomy annotations

Cylindrical hypodermal syncytium in head

Genes expressed here (48):
- pax-3 (Paired box protein 3 homolog): WBPaper00049356 | enriched, WBPaper00061340
- vha-17 (V-type proton ATPase subunit e): WBPaper00026591
- btbd-10 (BTB domain-containing protein): WBPaper00005281
- mlt-7 (Peroxidase mlt-7 light chain): WBPaper00033104
- mlt-8 (uncharacterized protein): WBPaper00026763 | enriched, WBPaper00061340; WBPaper00065841
- cpz-1 (Cathepsin Z-1): WBPaper00006379
- ceh-14 (LIM/homeobox protein ceh-14): WBPaper00004435
- nas-37 (Zinc metalloproteinase nas-37): WBPaper00024242
- glb-1 (Globin-like protein): uncertain, WBPaper00032254
- alr-1 (Homeobox ARX homolog alr-1): WBPaper00026656
- clh-1 (CBS domain-containing protein): WBPaper00004423
- nhr-25 (Nuclear hormone receptor family member nhr-25): enriched, WBPaper00061340; WBPaper00065841 | uncertain, WBPaper00004124
- trpa-1 (Ion transport domain-containing protein;Transient receptor potential cation channel subfamily A member 1 homolog): uncertain, WBPaper00029313
- egl-44 (TEA domain-containing protein;Transcription enhancer factor-like protein egl-44): WBPaper00004624
- mlt-10 (Molting protein mlt-10): WBPaper00026763; WBPaper00036066
- lon-2 (LONg): uncertain, WBPaper00029002
- nhr-17 (Nuclear Hormone Receptor family): uncertain, WBPaper00027076
- ceh-32 (Homeobox protein ceh-32): WBPaper00004825
- sur-5 (Acetoacetyl-CoA synthetase): WBPaper00003142
- ceh-43 (Homeobox domain-containing protein;Homeobox protein ceh-43): WBPaper00004947 | enriched, WBPaper00065841
- hcp-3 (Histone H3-like centromeric protein hcp-3): WBPaper00005281
- nas-36 (Zinc metalloproteinase nas-36): WBPaper00024242
- cdc-42 (Cell division control protein 42 homolog): WBPaper00053971
- hpl-1 (Chromobox protein homolog hpl-1): WBPaper00028349
- hbl-1 (C2H2-type domain-containing protein;Hunchback-like protein): WBPaper00003392
- smp-1 (Sema domain-containing protein;Semaphorin-1A): WBPaper00005258
- cki-1 (Cyclin-dependent kinase inhibitor 1): WBPaper00029059
- elt-3 (Transcription factor elt-3): WBPaper00003515 | enriched, WBPaper00061340
- pnc-1 (nicotinamidase): WBPaper00045161
- slt-1 (Slit homolog 1 protein): WBPaper00004900
- smf-3 (NRAMP-like transporter smf-3): WBPaper00035485
- cut-6 (Cuticlin-6): WBPaper00006072
- qua-1 (Protein qua-1): WBPaper00026763; WBPaper00027129 | enriched, WBPaper00065841
- mec-8 (RRM domain-containing protein): WBPaper00005568 | enriched, WBPaper00061340
- unc-130 (Forkhead box protein unc-130): WBPaper00004379
- nrf-6 (Nose resistant to fluoxetine protein 6): enriched, WBPaper00061340 | uncertain, WBPaper00003655
- unc-115 (Actin-binding lim zn-finger protein limatin involved in axon guidance): uncertain, WBPaper00003196
- sma-1 (Spectrin beta chain): enriched, WBPaper00061340 | uncertain, WBPaper00027076
- lin-29 (C2H2-type domain-containing protein;Zinc finger transcription factor lin-29): WBPaper00002521
- olrn-1 (G_PROTEIN_RECEP_F1_2 domain-containing protein): uncertain, WBPaper00031175
- nas-7 (Zinc metalloproteinase nas-7): enriched, WBPaper00065841 | uncertain, WBPaper00035910
- uba-1 (E1 ubiquitin-activating enzyme): uncertain, WBPaper00027076
- lon-8 (Protein lon-8): WBPaper00029198 | enriched, WBPaper00065841
- pps-1 (Sulfate adenylyltransferase): WBPaper00027123
- ccr-4 (poly(A)-specific ribonuclease): uncertain, WBPaper00027076
- pxf-1 (Rap guanine nucleotide exchange factor;Rap guanine nucleotide exchange factor 2): WBPaper00024891
- ndg-4 (Nose resistant-to-fluoxetine protein N-terminal domain-containing protein): enriched, WBPaper00061340 | uncertain, WBPaper00003655
- rncs-1 (ncRNA): WBPaper00032126

Genes expressed here: WBPaper00032329 (20):
mir-44, mir-47, mir-79, mir-84, mir-237, mir-785, let-7, mir-41, mir-241, mir-788, mir-35, mir-71, mir-238, mir-46, mir-42, mir-235, lin-4, mir-359, mir-53, mir-230

Genes expressed here: enriched, WBPaper00061340; WBPaper00065841 (18):
- aagr-4 (Glycoside hydrolase family 31 N-terminal domain-containing protein)
- cuti-1 (Protein cuti-1)
- blmp-1 (B lymphocyte-induced maturation protein 1 homolog)
- lpr-3 (Lipocalin domain-containing protein)
- txdc-12.1 (Thioredoxin domain-containing protein)
- nsy-4 (Clc-like protein)
- sqt-3 (Collagen triple helix repeat protein;Cuticle collagen 1)
- C18D11.1 (uncharacterized protein)
- C01B10.11 (DUF7596 domain-containing protein)
- noah-2 (PAN domain protein)
- R03H10.2 (uncharacterized protein)
- let-4 (Leucine-rich repeat-containing protein let-4)
- C26B9.3 (uncharacterized protein)
- let-653 (Protein let-653)
- lin-26 (Transcription factor lin-26)
- F44E2.4 (LDL receptor domain-containing protein)
- acn-1 (Inactive angiotensin-converting enzyme-related protein)
- mua-3 (Transmembrane cell adhesion receptor mua-3)

Genes expressed here: enriched, WBPaper00061340 (274):
lact-8, ret-1, glam-3, R05D3.9, B0410.3, cutl-2, K10B4.3, mup-4, Y77E11A.12, ugt-58, B0310.2, K10D3.6, lfe-2, lam-3, hch-1, F21A9.2, K01B6.3, magu-4, Y38H8A.1, F14H8.8, pmt-2, bus-18, lron-8, R10E11.6, Y65A5A.1,
ncx-3, W02B3.7, pat-12, dhhc-4, F23F1.4, pmp-2, vab-3, hxk-1, nhr-177, qdpr-1, F40A3.2, dao-3, acbp-3, C29E4.15, hgo-1, K11D12.11, Y41D4B.6, dhs-8, C49C3.21, F48D6.4, wrt-10, dpy-2, fbxa-46, prx-14, mecr-2,
C44C1.1, T01D1.8, ugt-25, clc-5, F57B1.5, ugt-20, gtnt-2, fkb-7, F55C9.3, F41E6.8, T05E12.8, Y42G9A.3, kvs-2, str-32, str-31, inx-13, B0365.9, gtnt-51, dsl-6, hadb-1, col-121, noah-1, frpr-19, ncs-5, rml-5,
ifb-1, mstr-2, rml-4, ctl-2, klp-7, T09F5.1, T14B4.5, Y58A7A.2, acox-1.1, nhr-23, ZK402.3, let-805, daf-22, hum-6, inx-12, F53F1.2, tbb-2, ptr-25, dpy-11, acs-14, pah-1, chw-1, ceeh-1, nhr-28, kynu-1,
tep-1, nhr-221, H41C03.1, strm-1, F16C3.2, ugt-60, frm-7, rml-3, K11D12.7, F31C3.6, F58H10.1, best-14, dlg-1, dhs-28, C48E7.1, dpy-7, tmem-145, ifa-3, srh-308, nhr-152, K08H2.7, ceh-45, R12C12.5, dct-6, F37C4.4,
T24C12.3, F17C8.9, pgm-2, dpy-17, inso-1, ins-34, fbxl-5, col-76, F25F8.1, cal-5, fln-2, K09G1.1, F58B6.1, prx-6, prx-2, pcbd-1, cest-33, acdh-11, gmap-1, F15B9.8, prx-3, ins-33, cpt-5, cyp-34A1, Y57G11C.31,
dpy-10, Y110A2AL.4, cyp-13B1, nipi-4, hum-4, inx-5, fbxb-101, vab-19, F21A9.1, sym-1, gst-20, prx-12, nlp-33, dsl-3, ctg-1, B0280.17, fbxb-87, T13C5.7, T28C6.8, fasn-1, cysl-2, Y6D1A.2, F21G4.1, pdi-2, cyp-33A1,
F57B9.1, nhr-94, dpy-3, C47E12.13, lact-5, faxc-1, mca-2, nsph-1.2, ajm-1, F55C9.5, cpg-20, W09D6.5, fbn-1, cyp-29A2, clec-196, R148.5, C24H10.3, swip-10, dhs-21, T04G9.4, tbx-11, T25B9.1, T10C6.10, zig-3, maoc-1,
cest-24, nhr-34, cpg-24, acdh-12, dhs-27, K01A2.5, nhr-93, C17G1.5, gly-6, tag-273, K08E5.5, W04H10.6, acsd-1, prp-6, cls-1, F53B3.5, erp-44.2, D1005.2, nhr-22, T23E7.6, dpy-14, dhs-4, cng-1, nlp-31, C05C8.7,
H42K12.3, Y87G2A.2, Y47D9A.1, clec-78, Y45F10A.7, ugt-61, T19C4.1, srdf-2.2, dif-1, Y54E5A.8, Y106G6D.8, Y51A2D.18, ham-2, idh-1, prx-5, txdc-12.2, ras-2, hacl-1, K07E3.4, F36G3.1, spc-1, fig-1, gpa-9, ZK1240.3, asns-2,
far-3, mlt-11, T20B3.1, alh-10, nhr-263, C09F9.2, C01H6.8, F42A8.1, fkb-3, B0205.4, F55D12.2, lgc-33, srw-85, mdss-1, nnt-1, cpt-4, lim-7, C35E7.10, eff-1, ZK380.5, cyp-42A1, T19B10.5, Y73C8B.3, unc-52

Genes expressed here: enriched, WBPaper00065841 (176):
abch-1, abcx-1, abu-12, abu-13, acs-3, agmo-1, atf-2, atf-8, B0393.5, B0403.5, bed-3, bus-10, bus-24, C05D9.4, C06E7.4, C06G1.1, C07E3.10, C08G9.2, C11H1.5, C11H1.9, C15F1.2, C16B8.2, C30G12.4, C34C12.6, C35A11.2,
C36B7.5, C49H3.16, C52G5.2, cdh-3, ceh-30, che-14, col-105, col-109, col-111, col-113, col-14, col-154, col-173, col-174, col-177, col-186, col-33, col-34, col-48, col-61, col-68, col-69, col-89, col-97, cpg-22,
cpg-23, cpn-2, cutl-17, cutl-20, cutl-21, cutl-24, cutl-28, cutl-29, cutl-4, cutl-8, cutl-9, daf-6, dbd-14, dbd-15, dbd-5, dbd-7, dbd-8, dbd-9, dex-1, dhs-16, dhs-5, dpy-13, dpy-31, dyf-4, eat-20,
elf-1, F01D5.6, F10D11.6, F18E9.4, F32D8.7, F33A8.7, F33D4.6, F36H1.11, F39D8.3, F46G11.2, F56B3.2, F56D3.1, F57F5.3, F57G12.2, F58E6.13, F59F5.7, fshr-1, grd-12, grd-16, grh-1, grl-12, grl-18, H03E18.1, H10E21.4, hhat-1,
hil-7, hpo-36, igcm-1, jud-4, K02G10.15, K03H9.3, K12G11.6, lgc-21, lgc-27, lin-42, lipl-6, lips-3, lips-7, lips-9, lpr-1, lpr-4, lpr-5, lpr-6, ltd-1, M03E7.2, M03F4.6, mab-7, mam-5, mam-8, mboa-1,
mlt-9, mltn-13, nas-13, oac-46, paqr-3, phlp-2, pqn-35, ptr-1, ptr-10, ptr-15, ptr-16, ptr-17, ptr-18, ptr-2, ptr-4, pugs-4, R02E4.3, R05G9R.1, R07E5.4, R08A2.5, R102.11, ram-5, rig-4, sem-2, spi-1,
spp-13, sru-27, suro-1, T06D8.10, T13C2.2, T16G1.2, T17H7.7, T19A5.3, T19B10.2, W02F12.8, W06A11.1, W09G12.10, wrt-6, Y105E8A.13, Y18H1A.9, Y32G9B.1, Y38H6A.5, Y45F10D.14, Y46G5A.29, Y48G8AL.12, Y48G8AL.16, Y53F4B.27, Y54F10AM.6, Y71G12B.25, ZK154.1,
ZK84.1

Identifier: WBbt:0004687
Parent terms: is a hypodermal cell; is a syncytium; part of anterior hypodermis
